# response to muscle stretch (GO:0035994)

Organism: Rattus norvegicus
Source: miEAA, GO Annotations indirect mature

microRNAs (7):
- rno-miR-1-3p
- rno-miR-146a-5p
- rno-miR-21-5p
- rno-miR-24-3p
- rno-miR-29a-3p
- rno-miR-350
- rno-miR-9a-5p
